Organism: Homo sapiens
Source: Harmonizome dataset HPO Gene-Disease Associations
Set type: phenotype
Association: gene-phenotype associations by mapping disease genes to disease phenotypes
Measurement: association by data aggregation

Genes (17):
SOST, GNAS-AS1, CLDN19, PRKAR1A, STX16, RET, GCM2, FAM20A, CYP27B1, GNAS, CASR, PHEX, OCRL, PTH1R, RNU4ATAC, AIRE, VDR

Gene set: abnormality of calcium-phosphate metabolism
Link: http://compbio.charite.de/hpoweb/showterm?id=HP:0100530
